Phenotype: bony syngnathia
Species: Mus musculus
Database: Mouse Genome Informatics, Mammalian Phenotype annotations of single-gene genotypes
Description: bony fusion of the upper and lower jaw
Identifier: MP:0030086
Synonyms: bony fusion of the jaws; bony fusion of the maxilla and mandible; bony maxillomandibular fusion; maxillomandibular synostosis; synostosis of the jaws
Parent terms: is a syngnathia

Genes whose perturbation gives this phenotype (1):
- Gata3 (GATA binding protein 3): Gata3<tm1Gsv>/Gata3<tm1Gsv> PMID:34383890
